neurodevelopmental disorder with microcephaly, arthrogryposis, and structural brain anomalies
Homo sapiens, Rat Genome Database disease ontology annotations

An autosomal recessive disorder characterized by severe global developmental delay.

Identifier: DOID:9001150
Synonyms: NEDMABA
Parent terms: is a arthrogryposis multiplex congenita; is a microcephaly; is a Neurodevelopmental Disorders
Evidence codes: IAGP association of genotype and phenotype

Genes annotated directly (6):
- DCX (doublecortin): IAGP from ClinVar PMID:11175293
- PIK3CA (phosphatidylinositol-4,5-bisphosphate 3-kinase catalytic subunit alpha): IAGP from ClinVar PMID:20569675; IAGP from ClinVar PMID:22729224
- PNKP (polynucleotide kinase 3'-phosphatase): IAGP from ClinVar PMID:15749016; IAGP from ClinVar PMID:20118933
- SMPD4 (sphingomyelin phosphodiesterase 4): IAGP from ClinVar; IAGP from OMIM; IAGP from ClinVar PMID:25741868; 1 more
- TUBB2A (tubulin beta 2A class IIa): IAGP from ClinVar
- TUBB3 (tubulin beta 3 class III): IAGP from ClinVar PMID:18414213
